Organism: Danio rerio
Source: FishEnrichr library Phenotype GeneRIF Predicted zscore
Set type: genes predicted for the term from their co-expression with genes already linked to it

Genes (41):
- mylk3 (myosin light chain kinase 3)
- lhcgr (luteinizing hormone/choriogonadotropin receptor)
- tbx5a (T-box transcription factor 5a)
- clcn2b (chloride voltage-gated channel 2b)
- styxl2 (serine/threonine/tyrosine interacting like 2)
- gpib (glucose-6-phosphate isomerase b)
- rnf207b (ring finger protein 207b)
- foxo4 (forkhead box O4)
- egfra (epidermal growth factor receptor a (erythroblastic leukemia viral (v-erb-b) oncogene homolog, avian))
- msrb3 (methionine sulfoxide reductase B3)
- popdc2 (popeye domain cAMP effector 2)
- hspb11 (heat shock protein, alpha-crystallin-related, b11)
- ahr2 (aryl hydrocarbon receptor 2)
- nppb (natriuretic peptide B)
- myo1ea (myosin IEa)
- adcyap1b (adenylate cyclase activating polypeptide 1b)
- cmlc1 (cardiac myosin light chain-1)
- pgk1 (phosphoglycerate kinase 1)
- slc4a2a (solute carrier family 4 member 2a)
- nppa (natriuretic peptide A)
- ren (renin)
- lrrc39 (leucine rich repeat containing 39)
- zbtb4 (zinc finger and BTB domain containing 4)
- tgfb1a (transforming growth factor, beta 1a)
- hspb7 (heat shock protein family B (small) member 7)
- kank2 (KN motif and ankyrin repeat domains 2)
- nr5a1a (nuclear receptor subfamily 5, group A, member 1a)
- fxyd3 (FXYD domain containing ion transport regulator 3)
- cdx1b (caudal type homeobox 1 b)
- bmp10 (bone morphogenetic protein 10)
- avpr1ab (arginine vasopressin receptor 1Ab)
- mustn1b (musculoskeletal, embryonic nuclear protein 1b)
- slc4a3 (solute carrier family 4 member 3)
- il6st (interleukin 6 cytokine family signal transduce)
- kcnh6a (potassium voltage-gated channel subfamily H member 6a)
- nkx2-5 (NK2 homeobox 5)
- smad7 (SMAD family member 7)
- pth4 (parathyroid hormone 4)
- tnnt2a (troponin T type 2a (cardiac))
- vegfaa (vascular endothelial growth factor Aa)
- agrn (agrin)

Gene list: calcium ion transport
